GO term: uracil catabolic process
Species: Canis lupus familiaris
Database: Gene Ontology annotations
Description: The chemical reactions and pathways resulting in the breakdown of uracil, 2,4-dioxopyrimidine, one of the pyrimidine bases occurring in RNA, but not in DNA.
Identifier: GO:0006212
Synonyms: uracil breakdown; uracil catabolism; uracil degradation
Parent terms: is a pyrimidine nucleobase catabolic process; is a uracil metabolic process
Aspect: biological process
Evidence codes: IEA electronic annotation

Genes annotated directly (2):
- DPYD (dihydropyrimidine dehydrogenase): involved in, IEA
- DPYS (dihydropyrimidinase): involved in, IEA
